brain disease (part 2 of 2)
Homo sapiens, Harmonizome dataset DISEASES Text-mining Gene-Disease Association Evidence Scores

Set type: disease
Association: gene-disease associations from automated text-mining of biomedical literature
Measurement: association by text-mining

Genes, continued:
AK1, COL4A2, SOCS2, SIX2, CA8, PDE4A, ANKK1, RFX1, GLO1, ABCC6, HES2, TNKS, ACAA1, TFCP2, PARG, WRAP73, CA10, PCSK1N, SPHK2, MIR133B, HES4, SEPTIN6, SZRD1, DMGDH, KCNQ1,
RFX3, NEUROG1, KCNJ4, MAP1LC3B, CFAP52, CSNK1G1, TDP1, DHRSX, POLE4, TMEM123, LRRC8B, PPP3R1, PPM1M, MTFP1, BEND2, NAAA, SRMS, TRIP12, CHRNA3, ADAMTS18, BSN, ASPH, FAM162A, TLR8, CEBPD,
KLK15, SCNM1, ROCK1P1, C3AR1, SLC35E2B, CACNB3, NLRP1, PSMA6, B4GALNT1, ITGB2, KALRN, TDP2, TRAP1, DDX19B, RIPK3, KCNN4, SOCS3, EXT1, CDO1, NEDD9, RIGI, GCNT2, MCRIP2, ATG9A, RGS2,
BANF1, ICAM3, JMJD6, MOB3B, PLD2, SREBF1, ATRN, NPAS4, BSG, MEGF6, SLC4A10, MC4R, FAM131C, PRIMA1, LSP1, CUTA, SERPING1, SLC38A5, SCPEP1, HSP90B1, KAT5, MPV17, CRMP1, C11orf58, NKX2-1,
GART, CACNA1G, GLRX, LHX6, CLDN1, CTPS1, HCRTR2, MSN, SLC35F3, AKR7A2, NLRP3, FLT4, DPYSL4, PRKCZ, PPP1R3D, GSTM5, HNRNPA1P4, SMCR8, FLII, UST, MCEMP1, MYH15, GRAMD2B, STIP1, FSCN1,
ATP7B, AIRE, GHSR, PMVK, YWHAZ, ZIC4, EPGN, LRRC38, AGTRAP, CEMIP2, CYSLTR2, OPRD1, AMD1, GAS6, RNF112, HTN3, TMEM106A, OPRK1, SLC20A2, MDH2, MASP2, CEP290, ALLC, NMNAT1, SIX6,
ZRANB2, GDAP1, POLE3, SOAT1, TUBG1, BCAP31, ST8SIA2, SRY, MAF, HM13, ACAA2, CXCR2, BOLA3, GGT2P, AADAT, IL17A, CLDN7, SKP1, CALCR, CSF2RA, CHRNB4, SKOR1, GLG1, LIPG, HDX,
PLBD1, SYS1, GRIK2, MMP25, MYBPC1, PIPOX, POMGNT1, KRAS, MAEA, KANSL1, PRAMEF20, MVK, VARS1, DNAH9, GLRA1, PPME1, ITPA, PRDM8, RAB9B, SLC12A6, MECR, MAGI2, CHRNB3, VRK2, NNAT,
FRMD6, SFMBT1, CACNG4, FOLR1, AGL, NFASC, KCNJ9, INTS5, ATP13A4, PWP2, TPP1, LEO1, SLC6A5, DCP1A, STX8, MDGA2, CEBPZ, GRIN3B, TRAPPC10, SCN4B, TSR2, KCNS3, MID1, KEL, ROGDI,
ENGASE, MRE11, CDH9, TPT1, MYOM1, ITPK1, MAL, FUCA2, AAMP, ATP2C2, GLRB, ARHGEF9, CELF4, PRKRA, ZFYVE1, CDIP1, KCNK12, CHD2, SCAND2P, SH3TC2, CTNNA3, AVIL, SON, TSR1, KLK8,
ATL1, TSPYL4, DIAPH3, GYG1, CHCHD10, RPS6KB2, E2F5, NUDT4, NME1-NME2, HCAR1, NPFF, KCNB2, GABRB2, MNT, HFM1, PQBP1, GML, SGCZ, PIK3R5, KCNAB3, CCDC88C, SLC24A4, SRGAP3, TMPRSS3, ANKRD54,
FOXC2, DUSP3, PGLYRP3, SLC6A13, MS4A4E, RARB, MPI, PCDHGA10, MRO, MS4A6A, ACTR10, PRAMEF9, ELOVL4, PCBD1, GABARAPL1, NME2, NUDT9, GLTP, NID2, VIT, ENC1, SEMA3C, LAMA2, FSCN3, TAGLN3,
HTRA1, THEM4, SCP2, IFT56, MTMR9, TMEM67, GPM6B, FSCN2, PLXNB3, CUX1, CHURC1, PIK3R2, AK5, STX7, MNS1, CSNK1D, AGBL4, ANK3, RCN1, SLC6A6, FXYD3, DYNLRB1, NME7, EMP3, GCNT4,
TTLL6, CTSF, NFYB, SPEF2, DVL2, ATP6V1B2, GAS7, ALDOA, PLLP, BTD, HAO1, STS, SPAG16, MSI2, CCDC85A, AIMP1, ERG28, ZNF224, KDELR1, AMN1, IFT46, AGK, SOX18, BLOC1S4, IL1RAPL2,
TTLL1, AK7, PTBP2, LETM1, CST4, CACNB2, POFUT1, DEFB127, LRRC37A4P, RINL, MESP2, NXF3, MBOAT7, DLL3, FOXJ1, HLX, FUCA1, DLX1, SLC75A1, FRRS1L, PURA, TRIM32, IHH, TDG, IFT88,
COL6A2, HAO2, SFTPC, U2AF1, CYLD, NUDT3, C21orf91, SLC19A2, EMP1, C9orf40, CARNMT1, PCDH7, MIR4315-2, MIR4315-1, PARD3, MORF4, SLC27A4, BRD4, SRPK3, TFEB, OPHN1, ATP1A4, SLC24A3, PCDHA8, SRPRA,
DENND2B, ULK4, ELOVL5, UBL4A, PCM1, AQP11, MYO18A, KIF1C, PLAC1, GCNT1, TBX15, TOX, FKRP, MAGEA8, ME3, NPFFR2, PDLIM4, SPAG17, OR13G1, MSX2, LRRC1, GABRR3, NME5, VAC14, NETO2,
STK36, C8A, KCNMB3, SDF2, LAPTM4A, CHRNA6, SHANK3, MARK4, KCNAB1, ATXN1L, CELSR2, EPB41L1, MYT1, TRPV3, MSI1, PAFAH1B3, DIO1, PEX16, ANKFY1, MAN1B1, SRRM1, PNPLA6, TMEM14A, F2RL1, PKD1L1,
PCDH18, AKAP6, PLAUR, FEN1, GBP6, LPIN1, ZNF32, FLOT2, IK, ACP1, MKKS, CACNG2, UNC80, TMLHE, CAND2, PPT2, BPGM, RXYLT1, GPR65, ITPR3, TNFRSF11A, NXF5, PGAM2, OSTM1, IFT172,
ABCA4, LAMC3, LRFN1, MICA, ITLN2, SLC4A3, PUM2, HLCS, ABHD12, CHCHD4, LIAS, PRAC1, ETV2, WWOX, CRPPA, CRABP2, TRIM3, MKRN3, PAFAH1B2, CCDC28B, HSPG2, PEX7, PDZD4, RND3, UBTF,
FBXO9, ZNF202, ZNF77, SBF2, AP1S2, PTP4A2, SLC19A1, ADAR, HIF3A, SRSF1, SSR4, OSTF1, EXOC5, TRPC6, DNAJC15, NUDT10, ETF1, CEP164, ACSS2, OXSM, MGAT4C, TRAM2, KIF3A, TSPAN7, STUB1,
BBS1, ECRG4, LDHC, MAP3K7, TCIRG1, TRIM9, CCDC85B, AJUBA, SDC2, DNAAF1, MYO9A, FARS2, CASQ1, CPA6, DRC5, FOXH1, EHHADH, PKD2, PACS1, GABRE, CLCN1, ACADVL, DOLK, CHST8, ZNF592,
RBPMS, GMPPB, GRIK4, PRAMEF6, TOE1, GRIK5, DCPS, MAPK8IP2, MAGEA9B, MAGEA9, BICC1, NIPA1, OFD1, PKD1, IFNGR2, SNRPE, BARX1, JAG2, SUFU, AGA, LTBR, EPHA10, EBNA1BP2, ALDOB, CRIPT,
TWSG1, SLC6A12, DLGAP4, NR2C2, RBM10, CRYAA, NPHP1, BARHL1, NEU2, MAGEA12, EPHA5, NBPF10, CTDP1, EFHC2, ARIH1, SULT2B1, PRDM9, MAP3K4, LRFN5, CPEB1, BDH1, AGGF1, DYM, SDHC, COX20,
WLS, SARM1, EWSR1, ABCA8, DMBX1, GABRR2, SNX10, NUCLEOLIN, EIF2B4, EPHB2, SLC5A6, HBP1, TOM1, ATRX, ALG6, ATP2B2, SAMD9, KIF20B, FANCL, PERP, DNMT1, INPP4A, GPBAR1, HLA-F, HCG4P11,
GPC4, CLMN, GPC1, NBPF8, KIF14, MTMR2, SRCIN1, CLASP2, MAPRE3, ANO1, SNX1, SCRT1, OR2Y1, KNL1, C2CD4A, DPAGT1, POLL, SLCO6A1, ANO7L1, OR4Q3, PRICKLE2, INHA, AARS2, NPHP3, CHRNA5,
ADAMTSL2, TSHZ3, DYNC2H1, FZD3, MYOF, FRY, ADAMTS3, ASTN2, PRKCSH, GLMN, NKX6-2, SYT5, SDHAF1, XPA, SRGAP2, SLC25A39, GABRR1, SLC6A11, CSAD, KCNMB2, PDCD6IP, KCNC2, MT-ATP8, TIMM23, SLC27A5,
HCRTR1, AP5Z1, P4HTM, RORB, LAMB2, UGP2, EIF2AK2, PSPC1, TRIM71, CLEC5A, ESRRB, CERT1, MSTN, C1QC, RPL27A, NR2E1, WNT2, RBM45, PGAM1, PRX, KCNE2, TMEM40, FOXM1, NOTCH2, REEP1,
ASAH1, TAFAZZIN, CYS1, COL6A1, NOTCH2NLA, DDX21, MAPK13, IFNG, DCP1B, TPRKB, PYY, EPHA1, SEZ6L2, HTR6, CAPN6, GSK3A, MARCHF3, PRKAR1A, POLK, PCBP2, MPHOSPH9, ADAMTS4, KIF24, LIN37, MRPL13,
CSNK1G2, AGRN, MAPK1IP1L, MYO15A, CTSE, PLOD1, AP1M2, NXF2B, NXF2, DNAJC19, AQP8, ATP10A, TRIM15, MTSS1, HINT1, TBX21, CYP19A1, SCN3B, TRIM10, EFNA4, CCNDBP1, SPG21, NEU3, MLF1, OAZ2,
LACTB, CHN2, SSTR1, WNT8B, CCT6A, PIGY, GDI1, IFNK, SLC5A4, PMP22, MLXIPL, CDH13, GK, FNDC3A, SLC46A1, RBM43, TXNL1, DMRTA1, SOS1, ELL, PGAM5, CAV3, PHACTR1, AZGP1, DHX9,
H2AX, GKN1, TMEM185A, TRIM26, WTAP, FLOT1, PRODH, SRSF10, GPR4, MPP3, TRAF3, GBX2, IL12RB1, NRIP1, BLVRB, PCBP3, HOXB4, CARD8, UBXN6, MX2, SCGB1D1, UBAP2, AHI1, WARS1, CDK14,
SCN5A, TSEN54, CHKA, SNAP91, CERS1, CNST, MUC5B, CXCL13, LGALS7, NKX1-1, TGM1, KIFBP, ARHGEF7, HNRNPA3, TLE4, KCNJ14, ACD, KCND3, GBP3, SRSF11, ADGRL4, RNF115, QKI, ZFX, ZNF266,
IGHA1, PARVA, MRPL58, NDUFB9, SRRM2, GLYR1, IRF7, HPN, ATP6V0A1, OTUB2, SLC7A4, PRKAR2A, SLC10A3, SPAG8, WNT10A, PCDH11Y, NUP62, CYP4V2, CENPB, PFN1, KLHL27, CXCL5, PIGB, CDIPT, SLCO1A2,
CYP21A2, FOXL2, FOLR2, ESRRA, KANK1, DTNA, STX12, RABAC1, ANKH, ZFY, UGT3A2, LGR4, ACRBP, PICALM, TGFBR2, WASHC5, SCG5, TAL2, TRPV6, NMNAT3, ERMP1, GRM3, EXO1, GJA3, WDFY1,
TTL, FSCB, SMARCA1, KIF27, FARP1, PIM3, SAR1B, GLI3, B3GLCT, CAMTA1, HRC, CIC, MAPRE1, ATP2B3, PCDH11X, TSC1, UGT2A1, STAC, PXT1, PIP5K1B, INCENP, MGAT2, LSM1, ZC4H2, CCL8,
TMEM216, RYR1, GINS2, EFHD2, OR7E87P, KCNA3, UGT2A3, UGT3A1, AGXT, NOTUM, LGALS3BP, FAM120A, SPAST, SEMA5B, SRP54, WTIP, H1-0, BOK, SERPINA2, RPS26, POLG2, SPART, PLS1, MND1, SORD,
NT5C1A, CD3E, ZFAND2A, PATJ, MUC6, ZCWPW1, DPP10, SMC2, DERA, KHSRP, CAVIN2, NLGN1, ARVCF, CA14, UGGT1, NPR2, SERPINB3, HTR5A, ABCG4, HMGCS1, C1QBP, CETN2, PDE1A, EGR2, CACNA1F,
SH3PXD2B, LAMB1, SEPTIN8, CC2D2A, RHBG, USP14, FGR, RPH3A, KIR2DL3, HEY1, CLTRN, B4GALT6, HTR7, OR5K1, SYNM, MYL11, PID1, DPRX, UGT2B28, CCNE1, SUCLA2, GFI1, AFDN, CKM, LY6E,
KCNJ5-AS1, GPR63, NPHS1, PAX8, KLHL32, AP2M1, EBP, HBE1, EXTL3, GCSH, FBXO45, EPRS1, MEIS1, ABCB7, SLC9A7, MBTPS2, ZIC1, EPB42, HSD11B1, NPY2R, CDK13, SLC9D1, ADPRHL1, ADH7, SPAG11A,
FOXD4, RASGRF1, KIR2DL1, EEF1A1P6, GANC, H1-5, MAGEA1, KCTD3, IGBP1, ABCA2, SUDS3, AUTS2, DCUN1D2, NUB1, CREB5, CFDP1, ALDH1L1, WASL, DNAL4, PSG6, ABHD16A, SIAH2, GJB1, FHIT, ATP6V0E1,
CSK, SPAG11B, ACAN, BFSP2, RRM2B, ZNF629, ZNF569, ZNF763, ZNF501, PTBP1, SPIN4, ATG10, EVA1A, KCNJ5, NLGN3, SDSL, ARHGAP4, FAT1, RAD52, AKAP17A, GPAT3, NDRG1, CTSH, ZNF44, ALDH4A1,
ERCC6, PALLD, COPS3, SIM1, CLSTN1, TIA1, SLC16A1, AMPD2, GYPA, HSPB7, NCF4, CPSF2, STAT2, CTC1, PDPR, TENM1, COX15, ASMT, BCL6B, LIN7A, GALT, HEPACAM2, KRT84, MYL12B, OR10X1,
FOXQ1, ABCA7, COL2A1, SOCS6, DLST, MRPL3, MAPKAPK3, PFN2, PEA15, DSCAM, MARS2, PTPN2, MKS1, PRH2, RP9, EIF3E, CHN1, CD46, PALS1, CCL18, SLC26A3, IFNA8, AQP2, DYNLT1, PABPC5,
PAWR, JAM3, CDON, DSP, USP3, NPAT, RAB23, MLLT3, CDH12, DHTKD1, RIDA, GLE1, SCG3, CTXN3, ERP29, TRAF4, ZP2, RXFP2, SPATS2L, PHF6, DLGAP3, HCCS, SUGCT, ARHGEF12, MYPN,
CHRD, SLC22A5, SLC13A5, ZNF354B, CRYGD, SOX3, CSPG4, HAP1, GCLM, SLC9A6, PSMG3, CSNK2A1, MAP2K5, SEL1L, RAE1, MAPRE2, USP18, CRX, PILRB, SYT14, BIN2, RACK1, SLC39A8, CFB, BRSK2,
MARK1, GHR, KCNH2, TRAF7, AZU1, TUBB6, PIK3CA, CELSR3, DYNC2I1, GLRA3, CLCN7, SCGB3A1, DDX5, IFNGR1, GPX2, PRH1, CALCB, HLTF, NAXE, ARL6, EOMES, COL4A5, CD6, UGT2B11, SLC39A14,
RHOBTB3, UGT2B10, RAN, AQP12A, HBG2, ACER3, DOCK8, GRIP1, UHRF1, LITAF, UGT2B15, RAB27A, SYNE3, EPS15, OR5K2, CDK5R1, GH2, MMACHC, LAD1, HAL, ATP6V0D2, CBLN2, TAS1R1, NGLY1, TMOD4,
ACAD8, HCK, AK6, DEDD, PTPN13, AQP7, MOCS3, BET1, DNALI1, BLOC1S6, UGT2B4, ABLIM1, TAAR8, PCYT1A, KCNA10, RMDN3, BMP5, PRMT8, RAB40AL, UGT2B17, NPTX1, TSPAN16, NKG7, MAB21L1, AHCY,
NDUFB6, NAA10, OAS1, FAF2, BLVRA, ALG9, SYTL5, ARID1B, ACOT13, CHRNG, CNGA2, GPT, SORCS2, PDE8B, ZC3HAV1, SLC7A6, ANKRD17, VTA1, FRMD7, BOP1, PSTPIP2, SPPL2A, KIRREL2, MICU1, IL17F,
PFKFB3, PES1, LHB, TMEM154, NDN, GNG7, STING1, PDXP, BST2, DLG3, RRN3, GNB1, SORCS3, PIM2, RASA1, SEMA6A, IL9, ACADL, ITGAE, MT4, G3BP2, REXO1L1P, CPQ, OR3A1, DCUN1D1,
VGLL3, GALK1, KLK10, CXCR3, CHPF, HGS, PLAGL2, ALDH9A1, ADGRB3, BEST3, SPPL2B, FZD2, RAD21, MARCKS, NDP, AATF, GFER, HMGCS2, FNIP2, GALR1, CLDN3, INCA1, UBAP1, GALR2, ANKRD2,
CHMP5, TFAP2B, TWIST1, IPO8, PPM1B, CD72, NOXO1, PFKFB2, RAD51, SP4, FNIP1, SERPINA3, UPB1, IMPDH2, LDHB, MYDGF, PDE3B, MTF1, SDHB, SUB1, SLC17A8, BTK, SLC14A1, FRS2, IDH3G,
TBC1D7, TAAR6, TREM1, TWIST2, GP2, ATP13A1, GGTA1P, C19orf33, PTTG1, LALBA, BRCA1, ESRRG, TBK1, NDUFA6, LCT, PHACTR3, USP30, FAF1, NRN1, CCR3, SLC14A2, CRB1, FUT9, WNT10B, FANCC,
BEST2, EXOC7, CNN2, FAT3, MEP1A, SERF2, ARFGAP3, CYB561, ABCC2, TTBK1, NMNAT2, TBCD, INTS8, PLIN4, DAAM1, TIAL1, FDPS, GABBR2, UBN1, P2RX1, NOX3, IFNAR1, FBN1, SV2C, ZNF699,
ISG15, STOM, SLC6A8, TRPM6, RARA, CENPV, MCM3, PRKAR1B, VPS36, NDUFB4, CHD1, SMURF2, SYT10, NMB, UBE2G1, TLN2, S1PR3, LSR, HLA-DPB2, FBXW5, PLAAT4, LHX4, WASF3, SSR2, CGA,
TET1, GABRG1, NKX2-2, FAH, CFP, SIAH3, SEC16A, DNASE1L2, SLC41A3, KCNJ16, PSMC3, IL13RA1, WDR11, GRP, PLCB4, TCF12, ZNF503, PSMD4, DEFA4, TOMM40L, UBE2E3, AMBRA1, FCGR1BP, EPN1, CASP14,
ZC3H13, DNAJB6, FIS1, NDUFA5, LHX8, IL23A, GRPEL1, C5, LUM, NARS1, SLC50A1, RTKN, TMEM245, CD8B, RALYL, RBM14, C8B, WIPF3, CYSLTR1, SLAMF1, TNNT1, DRC10, BEND3, GNS, GAS1,
RPS6, BMP6, ZNF652, CTXN2, IRX4, MYO7A, TMEM54, EPHA6, MATN3, LILRB4, RGS7BP, MICU3, MICU2, CCNI, SEPTIN2, MAGEE1, DUSP12, DUSP8, SLC25A30, CUL1, PFAS, VPS29, ADCY3, CTSL, DCAF7,
SYT4, MGST1, RSPO2, MAPKAP1, CYP4F22, NPM1, ID1, NDUFB7, FBN2, SLC16A9, TAGLN, RELT, HTR3B, GRK1, TCEA1, TGFBR3, PDE2A, DCT, SMARCA2, TBC1D1, ALG10, SAP30, TOMM7, NECAB2, SLC41A2,
SMN2, PML, MAP3K14, HERPUD1, SPTBN1, STK17B, NDUFA2, FPR3, MCM5, IFI30, PLAAT5, NCS1, UBE2L3, IFIT1, PHACTR2, HNRNPD, FCHSD2, SCD, SOST, OPALIN, METAP2, FUT4, SLC45A2, SEPTIN11, ELP3,
WDR13, DRAM1, SH3RF1, INVS, IRF8, BATF3, SUPT20H, DMRT1, NSDHL, TWF2, GPR45, ABHD14A, STAU1, CDR1, GPR88, SLC30A3, TBX22, POFUT4, GPR143, IGF2, TMEFF1, CTNND2, LXN, RHCG, PROP1,
CYB5A, ACYP1, IGHV5-51, BOC, RPS6KA5, SVOP, RCVRN, RFX5, HYAL1, PPP1R16A, WNT3, NIPBL, STBD1, PPP1R17, ALAD, MTAP, SHOX, WNT5A, VAPA, GLRA2, TSG101, CYP2C8, RESP18, HERC1, PRMT3,
MYLK3, STIL, USP37, MATR3, ATP1B4, NDUFV3, C4B, FDX1, RGMA, CCNF, MAGEB2, OAZ3, AMACR, ING2, NMD3, MEGF8, TP53INP2, NR1I2, ANPEP, CAMKV, PSG5, CTSK, VPS4A, CTNND1, SLC17A1,
GMFB, KIF1A, CLEC6A, PNPLA3, HEYL, SSTR2, KCNMB4, FANCD2, ELF4, HAAO, ITGA8, SNRPA, FUBP1, SNX9, SUMF2, HSD11B2, PPP1R12C, DCAF17, POLR2A, DKK1, NME1, KIN, NOVA1, GEN1, ATP2C1,
HSPH1, MID2, BSND, USH2A, SHISA6, DDN, PRPF3, HADHB, MADD, SLC25A14, NDUFA10, CD1D, BCKDHB, NACC1, SEM1, YIPF2, CNTFR, CA13, SLC4A1, LAIR1, PTPN1, SCYL3, ABRA, HSD3B1, SLC43A2,
TRIO, CNTN3, HELLS, UROD, CSF2RB, KRT31, ADH5, SPAM1, GGA1, CASQ2, RBCK1, CDC20, SEPTIN3, ABCC11, COL8A1, GJC3, GRB2, PRAMEF10, CHD4, RBBP6, EPHA2, IMPDH1, UNC119, SGO2, TMEM163,
CBLIF, PGR, TNKS2, CSNK1E, MIR137, TBC1D17, RGS14, MIR96, NDUFB1, PTPN23, BCL11B, ST8SIA4, GPR6, CD70, CALR, FOSL1, CXCL11, RNPEP, EGR3, SLC30A2, ZFP90, MEN1, MFF, DROSHA, JAK1,
CASS4, HNF4A, CAB39L, EIF4EBP1, RIMS3, HUWE1, B3GAT1, SNORA29, SMG1, TM9SF1, HESX1, TUBB2A, GPR15, GNAQ, OAZ1, FZD1, ALCAM, ISG20, LDHAL6A, ANP32A, EEF2K, ATP1B1, PEX19, KCNJ1, ADAM12,
SDCBP, ACLY, SLC2A9, SRSF2, PEG10, SYT7, GPR148, GLRX5, UBE2L6, PTHLH, NFKBIE, ABCC4, NLGN4X, IFIT2, RASGRP3, PGM5, SPTB, CD209, DLG1, NKX6-1, DZIP1, BRDT, MED12, CST1, APBA2,
SECISBP2, PLD1, RNF5, ING3, MYO1E, NME3, PTPRU, PHEX, ITGAX, DDB2, MAN2B1, SELENOW, CCR8, SDC3, SLC22A11, NQO2, ADH4, SLCO3A1, PAK4, CLCA4, SDHAF2, ACYP2, NPAS1, IFNA17, NR2F6,
DICER1, PARP15, TFDP1, RXRG, TRIM47, ASIC3, PKHD1, LOXL2, ICAM2, CNTLN, EPB41, RHEB, HEY2, FANCB, DNAH14, DNAH12, LANCL1, VSX2, TAF8, NR0B2, CD5L, DBN1, SLC22A2, TGS1, DENR,
CSE1L, RTN3, DCN, COX7C, TFB2M, DNAAF4, IFITM3, GDAP1L1, TACR3, PIN1, CITED2, C4A, MEGF11, MFGE8, STX4, TUBB, IGLL5, CLUH, NUDT1, HERC2, LRP8, SHOC2, SCAND3, MPZ, MAZ,
SFTPD, TAOK3, THBS2, CD5, ATAD3C, RAB38, POU4F3, PHLDA1, MMP11, PSMD9, SLC6A15, C1orf174, CACNA1S, BCKDHA, MCF2, APCS, GABARAPL2, DGKD, TSHR, KDM1A, GLI2, ADAM2, DLG5, CNBP, SH3GL2,
CALD1, ASPM, GATA4, DAO, GSTM3, OVGP1, CCR7, TNR, LATS1, TEF, YBX2, KRT14, PDLIM1, OPRL1, ATP1A1, FMN1, ALX4, FDFT1, DHH, CKAP2, OPA3, KLHL21, EIF2S2, LYST, FOXO3,
MATK, NPHP4, PRP4K, PTPRN, MARCO, PLS3, METTL13, CCL21, CYP1B1, AARS1, CLCA2, SP7, RASD1, KIF21A, CSPG5, DNAJA1, MCPH1, LTB, NPR3, HEPH, STXBP2, USO1, THEM5, SLC45A3, HRK,
NPB, TLK1, CYP2A6, ZYX, ROBO4
